Perca flavescens: curated Gene Ontology annotations
Source: UniProt-GOA
Evidence codes: ISS sequence or structural similarity

skeletal muscle satellite cell migration (biological process, GO:1902766)
- RhoC (Rho-related GTP-binding protein): involved in, ISS

wound healing, spreading of cells (biological process, GO:0044319)
- RhoC: involved in, ISS

cytoskeleton (cellular component, GO:0005856)
- Q7T1A6 (Beta-actin): located in, ISS

dense body (cellular component, GO:0097433)
- Q7T1A6: located in, ISS

focal adhesion (cellular component, GO:0005925)
- Q7T1A6: located in, ISS

plasma membrane (cellular component, GO:0005886)
- Q7T1A6: located in, ISS
